Organism: Bos taurus
Source: Gene Ontology annotations
Aspect: biological process
Evidence codes: IEA electronic annotation

Genes annotated directly (1):
- PICALM (phosphatidylinositol binding clathrin assembly protein): involved in, IEA

GO term: membrane bending
A membrane organization process resulting in the bending of a membrane.
Identifier: GO:0097753
Parent terms: is a membrane organization
